Gene list: itpr1
Species: Homo sapiens
Database: Harmonizome dataset GeneRIF Biological Term Annotations
Description: inositol 1,4,5-trisphosphate receptor, type 1. This gene encodes an intracellular receptor for inositol 1,4,5-trisphosphate. Upon stimulation by inositol 1,4,5-trisphosphate, this receptor mediates calcium release from the endoplasmic reticulum. Mutations in this gene cause spinocerebellar ataxia type 15, a disease associated with an heterogeneous group of cerebellar disorders. Multiple transcript variants have been identified for this gene. [provided by RefSeq, Nov 2009] (NCBI Entrez Gene Database, 3708)
Set type: biological term
Association: gene-biological term associations from literature-supported statements describing functions of genes
Measurement: association by literature curation

Genes (3):
- ITPR1 (inositol 1,4,5-trisphosphate receptor type 1)
- SUMF1 (sulfatase modifying factor 1)
- TARDBP (TAR DNA binding protein)
